Organism: Homo sapiens
Source: Alliance of Genome Resources disease annotations
Evidence codes: IAGP association of genotype and phenotype

Associated genes (1):
- FICD (FIC domain protein adenylyltransferase): implicated, IAGP

Disease: hereditary spastic paraplegia 92
A hereditary spastic paraplegia that has material basis in homozygous or compound heterozygous mutation in the FICD gene on chromosome 12q23.
Identifier: DOID:0070644
Synonyms: autosomal recessive spastic paraplegia 92; SPG92
Parent terms: is a autosomal recessive disease; is a hereditary spastic paraplegia
